# CTCFL (CCCTC-binding factor like) (part 3 of 4)

Organism: Homo sapiens
Source: TFLink, small- and large-scale evidence

Targets, continued:
RPS6KC1, PLLP, TMPRSS6, CLIC3, CALCOCO2, TRBV5-1, DNPH1, FAM161B, IMPA1, NBPF11, RNF182, F7, SFT2D1, KCTD7, VILL, SAXO1, KRCC1, ADAM10, APBB1IP, MRM3, NTMT1, PCDHA6, VAPA, HCN3, NKX2-3,
SLC25A15, DYNC2I2, CDC20, CDK2AP1, DCTN1, PCDHB12, SLC12A6, TECPR2, TEX9, TMEM82, PLXDC2, PCLAF, FGF7, MARCHF5, RNF220, DOCK10, DPY19L2, TTYH1, FIZ1, DPYSL2, FKBPL, TTYH3, B3GLCT, TICRR, PLEKHN1,
IGF2BP3, TMBIM6, EXOSC10, HOXB4, INTU, FKBP10, LMO4, PSMD11, PSMD9, AMIGO2, TKT, TMEM8B, DYNLT3, SUMF2, NXPH1, SFN, HEXA, TMEM217, NIPSNAP3A, CCDC88B, USP48, FADS6, LDHA, ACVR1B, SART1,
NPPC, LBHD2, SCUBE3, MX1, ALDH3A2, SLC2A4RG, COPS7B, RPS19, OPTN, MAF1, ZNF638, STK10, GRAMD1A, CRYZ, TSLIG1, ZKSCAN1, ADM, TSPAN4, CACNA2D2, ANXA2, MYO9B, ACSS3, RABEP1, LBHD1, TRIM39,
NVL, CASP6, EFNB3, DDAH2, UBE2D1, DENND5A, C12orf56, MLNR, RMDN3, TMEM221, LRCH4, CPT1B, PAK1IP1, LOXL2, POLR3E, MYO1D, RBBP9, PDCD4, TEAD4, KCNN3, HRH3, SLC71A3P, WRAP53, GCC1, CCNT1,
SLC52A1, FAM133B, CLTCL1, GDPGP1, RAB11FIP4, COL22A1, DDHD1, FRG1, HOXC5, SLC39A8, RFLNA, MAPK11, COX15, ITLN2, DCTPP1, AMPH, PREPL, MTRF1L, ZNF135, ANHX, INSIG1, MLLT10, ROCK1, IFT54, SCUBE2,
RPL35, APOBEC3B, PLEKHM2, HAND1, GLE1, MED11, ISL1, ERLEC1, CHD7, RWDD3, SDCBP2, SLC37A1, TMC5, MAP2K4, PRSS45P, SMPDL3B, MGARP, ANKRD16, NARS2, DDX11, ARID3C, GTSE1, SLC49A4, ATP6V0E1, FADS1,
XRN2, CHL1, G6PD, CYP27B1, OARD1, METTL1, ZNF598, IRS4, ZSCAN31, ZNF121, C1GALT1C1, GTF2H1, TTC33, SNAI2, NFATC1, RACGAP1, PRDX2, TMSB4X, SUOX, TAX1BP3, NFKBIB, GLYR1, UBE2L6, LPAR1, ATF3,
SPTLC1, TEX14, ABHD17C, MAN2B1, WDR35, BCORL1, SUGP2, VCP, ZNF256, CAPZA2, SLC34A3, NUP133, LCE3A, INKA1, CLDND2, GLP1R, SLC35E2A, COTL1, PLPPR2, CAMK4, KDF1, SMIM5, PKHD1, MPHOSPH6, ZC3H3,
DISP3, GEMIN5, TPRA1, TYK2, AK2, GPSM3, SCLT1, NYNRIN, MFSD2B, MSH2, ADAM22, GALNT2, PLPP7, TARS2, KCTD5, PKD2, PLEKHG5, HOXB7, CNDP2, SAXO6, ERP44, NIPAL2, HMOX2, STMN3, STARD5,
KIF27, KIAA0753, DNAAF9, ZFP36, PPIL1, ZFAND2A, ZNF850, ZNF532, NR1H3, NUCLEOLIN, ASAH1, ZNF566, NEK11, TDRD3, MFN2, MOCS1, UFD1, MAN1B1, CEP192, VAMP3, PLBD2, KCMF1, SESTD1, PYCR2, POFUT2,
IGF2, PGAM1, WDR11, PRR34, HDAC11, GPR17, DHRS7, IGDCC3, CLDN14, HDAC9, ATRN, PLAAT1, RPS28, RBIS, CETN1, DEDD, COX6A1, OXR1, MMP25, C8orf88, PACS2, HIVEP2, HERC6, VPS36, RERGL,
ISM2, DAPK3, PARD6G, TTLL8, MYO5C, CEP19, TMEM178A, IRS1, PLEKHA6, NHEJ1, CCDC170, MICAL3, DNAJC8, PLPP6, ARHGAP9, MSRB1, MIS12, PHF3, PHC2, ASPA, ZBTB21, ZMAT1, CATSPERD, ARFGAP1, PRR35,
C9orf85, TAF9, FAM167A, FOXO1, RTKN, LIG4, USHBP1, MYL5, RET, UTP6, SF3A3, CDK11B, FAM193B, FGFR3, TPM4, LZTS2, PHF10, ANGEL2, RAD23A, PEX1, CLNS1A, RUNX1, KDELR3, RELL2, ZNF576,
HPRT1, C3orf36, ZNF460, CNRIP1, SNRNP200, DCLK2, DOCK11, RNF145, SERTAD3, CSMD3, TRBV29-1, MAP7, CDC50A, BCL10, TNFRSF19, ACOXL, IFT22, TOP3A, SEZ6, FCAMR, MGAT5B, TAB2, GPD1L, LRRC26, HSD11B1L,
AAMP, EMC1, RASAL3, NR1D1, DNAJA3, ACO2, RBM22, COA7, WFDC2, UBN1, SAR1A, SYT7, MAD2L1, ARHGAP40, CCDC91, MRPS35, MINK1, ANKS3, MALT1, STK36, REPS2, MID2, CNN3, COX16, PFAS,
ANKRD13C, XPO7, BRINP2, MAST3, TMEM131L, URGCP-MRPS24, EMG1, GPBAR1, IRX3, TUBGCP4, IGLV3-19, METTL25B, TRH, SMC6, CTSH, MRPL38, MED13, NT5C2, KLHL11, EML1, MAGIX, PDE10A, STAT6, BID, GATD1,
ORMDL3, SENP1, TPRN, WWC2, CDK5R1, C4orf50, NAT9, NCOA5, NT5DC1, UBE2L5, PISD, CBLN1, SELENOM, SPIN1, RPS15A, SAMD15, MAPT, C2CD5, GRK3, FIBP, SLC4A2, DEXI, RPL36A-HNRNPH2, SEMA3D, MEN1,
CAMKK1, MIER1, CTSB, POLI, MPC2, RHOD, RAP1B, TMEM205, CDA, NCBP2AS2, GGNBP2, NR5A1, DUSP13B, PDZD11, RARA, GOT1, GJD2, BEND3, WDR41, CAGE1, E2F6, SPINDOC, UQCRB, TBL3, RPS26,
PTPRM, MESD, LHFPL2, NME6, ELP2, DDX47, DCUN1D4, ARB2A, HAPLN4, GATB, DYNLT1, ECI1, VNN2, CHST6, PNMA2, PPIC, NFKBIZ, SPATA24, TIGD4, TLL1, USP3, SEMA4C, CAND1, HPCA, CLMN,
SEC61G, YIPF7, TMTC1, FAM78A, UBE2S, SLC24A3, SLAIN2, TTLL9, GADD45A, KASH5, PDXDC1, SMCR8, RSPH1, CTC1, DDN, EBPL, MRPL19, H2AC20, CARF, S1PR2, SNAP25, FLII, HID1, USP6NL, WDR17,
SERINC4, RRP1B, ANGPTL4, SPEG, SLFNL1, SNX12, PDGFA, CASR, DNAJB4, ZBTB24, MT1E, C6orf120, SLIT1, ZNF575, NELFE, NOG, IDH1, OSCP1, RGS22, DPEP3, RAD1, YTHDC1, KCNK12, BZW2, ATP5MK,
SNX30, SLC13A3, ZNF296, RMDN1, GPRIN3, NCOA7, YTHDF2, NUTM1, ITPRIPL2, SMO, AFDN, COMMD2, MEIOC, MAPK10, PUS1, KEL, ARID1B, WRAP73, NPDC1, RAI1, ZNF763, MSH5, ZNF596, HBA1, NCAPD3,
HTR6, GDF9, PLD5, ZNF699, RPL13A, LMO2, RPA1, OVOL2, CBLN2, FAF2, MISP, ATMIN, JAM3, TXNL4B, DTX2, RCN2, RAB26, CDC123, ANXA8, GALNT4, MTMR9, CCDC71, GFI1, CABP7, TOR1B,
FOXL2, TOGARAM2, RXRB, SLC4A4, ZNF134, SNRNP27, ALKBH8, DUSP6, TRAPPC14, SMAD7, PIP5K1B, VCF1, CRYBB2, ZNF584, DYDC1, SWT1, SBNO2, CAT, CHEK1, TIMM22, DNAL1, ZNF605, BNC2, PCOLCE, NT5C3A,
DCAF16, ENTREP2, NRG3, JUP, AP4E1, SLC7A4, ANKRD12, TMEM9B, TATDN3, TXNDC11, BCL2L2, PPT2, JUNB, BAZ1B, NADSYN1, TM9SF1, ARL10, HSD17B14, OCLN, KCNMA1, SMU1, RIT1, ARMC9, SCN1B, EMILIN3,
ZNF841, AVPI1, DHX36, RUMY1, TMOD2, RNASEH1, RAPH1, DCAF8, SEPHS1, MUC3A, ZBTB41, GAS2, SLC37A2, PACRGL, CNN1, PDZRN3, DNAJC14, ATP8A2, TMEM160, UBE2J2, MED8, DEPDC5, TRIM15, NRIP1, CTSD,
PRSS51, ADORA1, AZIN1, PDE4DIP, SAAL1, PHYHD1, ELL2, SNAPC1, SEC11A, WWOX, ZFAND4, HAUS5, KIAA0586, CRLF1, CTCF, GGA1, ATG4B, SBSPON, MRPL4, SP2, TBC1D19, GPNMB, SLC25A28, ZNF404, DIPK1B,
ZNF740, ANO10, HGSNAT, ETHE1, GPR75, MAP3K9, ITPKA, MDGA1, STX8, CIAO1, PLXNC1, NDUFS6, FAM168A, PPP1CA, PPP5C, SLC10A7, TMEM183A, IGLV3-12, RPL17-C18orf32, ZFP62, SLC25A19, ADRA1B, MCCD1, C1QL3, STX16,
TMEM192, USF3, SH3BP1, LMF2, MAN1A1, SPATA32, PDCD1, UBFD1, ESRRA, IRF7, NUP54, PVALB, CNTFR, AKT1, TSSK6, LTBP2, NPFFR1, VIM, EPS8L1, TVP23A, TJAP1, SFRP2, HIC1, PCYOX1, ASXL3,
MBTPS1, HDHD5, AMD1, CNGB1, FBH1, PLEKHH3, VTI1A, TIPE2, ZNF253, L1CAM, PLEKHA5, NDUFA13, NAXD, TRPM3, TNFSF13, PCED1B, RBM17, RBBP8, C1QTNF9B, TLE5, TMEM232, CSTF3, ELMOD2, RCN3, SEMA3G,
ST3GAL2, CAB39L, PEF1, LPIN3, FOXF1, CHRM3, RSPH9, ANTXR2, GSS, CNMD, FKBP15, DTYMK, ARHGDIG, UFSP2, RRAGA, GTF3C1, IRF6, IGF2BP1, GPCPD1, EMC10, RPL30, ZYX, BMAL2, HLA-B, LTBP3,
TRMT10C, ALG13, SENP8, UBE2M, ZNF559, RAB5IF, CACNA1F, WFDC3, HMCN2, LOXL3, HOOK2, EIF3I, EPN3, CDC34, DROSHA, PDK1, GAB4, C3orf52, ICA1L, GNE, CR1, RCC1L, SS18, XAB2, DNAJB9,
RGS3, NCALD, NIF3L1, LY6G5C, HNRNPA0, MRPS21, FAM184A, CAB39, CXCR1, TOM1, BTBD7, SH3RF1, SSBP4, RBM46, RPL36, ATXN2, DNM1, SLC33A1, ABHD14A, C19orf38, ZKSCAN5, PI4KB, TRMT1L, UNC13D, MARCHF8,
PARN, TCIRG1, LSM6, PPP2R5C, TMEM39A, SEC22B, LMAN2, CNIH2, ZNF561, CYSTM1, NEK3, MEIS3, CCDC69, HUS1B, ZNF284, TTC28, CCSER2, ALK, SACK1D, RBCK1, SLC43A3, ITPKB, AFAP1, CLUH, ALDH6A1,
CMBL, ZNF468, PPP2R1B, SEPTIN1, POLD2, CDCA2, APBA1, TGFB2, LARS2, HPN, LRP2BP, GALNT11, SFRP1, NDUFA5, MYO1F, N4BP1, STIMATE-MUSTN1, EEF1E1, CLN6, TBL1XR1, MRPL55, ATP2A2, ACTR1A, ODAD4, SMIM19,
WNK3, ADGRG6, CHERP, ABCB6, PRKD2, ANO9, RTL8C, GMEB2, BAZ1A, ASNS, ATP6V0D1, NAA35, PON2, ASTE1, GPAM, POLR2K, PTPRK, PPP2R1A, SAFB2, SEMA4B, ACKR2, TMEM184A, TMEM255B, SYNDIG1L, PCDH10,
LRRC27, IL18R1, ATP1B3, AKAP19, PLCH1, ANKRD2, ZNF79, RNF157, TDRD9, REEP4, SYNGR1, POLR3C, RAB11FIP5, GTPBP6, POMGNT1, GFOD1, POU2F2, WDR6, APOLD1, FAM120A2P, POLL, SEMA6D, AP4S1, UBE2N, GGA2,
ZNF781, GBA1, LARP7, TRPM8, SEC31A, CWC15, MAP1S, ECT2, RIOK1, PRDM10, USP45, PRKAR1A, MAVS, YIF1A, RC3H1, ISY1, LYPD5, MAPKAPK3, KLC1, ZBTB35, EIF4E3, ADGRG4, TOMM40L, SNAPC2, TPD52L2,
ELOC, NR0B1, MACIR, PROK2, USE1, EDEM2, LRRIQ3, SYT11, PCTP, E2F8, COX8C, SLC6A17, MIEN1, SHANK1, CDK5RAP2, GFY, CCDC178, RER1, FAM234B, COL7A1, SDHAF3, TMEM182, ELOVL7, H2AX, DTL,
PHYKPL, NAPG, TIPIN, KANK1, KCNK15, RNASEK, PACRG, DDX49, PDCD2, SMC1A, JAZF1, NKD1, SPAG9, ZNF343, MPDU1, FBXO25, CTNNA2, FBXL13, DMC1, PCBP4, IFT56, MAFB, QRICH2, TCF3, MME,
NDUFC2-KCTD14, CREB3L2, EEF1AKMT4-ECE2, PHF13, EGLN3, PCGF2, NBR1, HDAC7, CD63, SIRPA, NELFCD, PPP2CA, PPIA, TAF8, TACC3, WBP4, CCHCR1, EPDR1, RB1, UBE2D4, LSM1, MSANTD2, TCFL5, MMP15, SPIRE2,
NUDCD2, MAGEA10, SDHA, RBSN, RFXAP, ULK1, TNIP1, CD109, C9orf40, UQCC4, DSCAML1, SLC9B1, RNF34, RXFP3, ASS1, SUMO2, MMACHC, MARCHF3, RABGAP1L, RAB40B, FXR2, RGL3, BCAN, MYO5B, CDC25C,
UTP4, PROS1, ULK2, KATNB1, SLC2A13, STK25, CADM3, DRGX, WDR25, SNCA, VASH2, AP1S3, DCXR, TNNT2, SLC35E1, RNASET2, MRTO4, MRPL22, ATOH8, AGAP2, ADTRP, DHX32, LAMC3, SUSD3, CTIF,
PAFAH2, POMGNT2, ALG8, NTSR1, ZNF277, KANK3, SPCS3, KLHL20, PTPRZ1, TNFRSF10D, ZNF304, ARID4A, CCDC97, TIGD7, CFDP1, CENPB, FOS, LRRD1, SNCB, PRRC2C, GRIN2B, NT5C, ZBTB8A, KLHL23, ZBTB7A,
ZNF670, IL36RN, OSBPL10, ACVR1C, C8orf48, ZNF45, GFUS, NHERF1, ARHGEF1, AFMID, SLC24A2, TEFM, ARL4A, MON1B, ZNF275, SNX2, FBXW9, PLCXD1, USP20, DGKH, OSBP2, GLCCI1, ADORA2A, FASTKD5, STX11,
PPP1R10, ZNF786, MGST3, RFXANK, RTL8B, SPACA5, MRPL33, PIWIL2, C14orf119, SYCE1L, IFI35, MLEC, VASH1, CCDC39, FMNL2, OXLD1, XRCC1, KANTR, MAPK15, SS18L1, BET1L, CATSPERT, MEGF8, C1QL4, LPIN1,
ZNF211, ZNF772, ZNF365, NCMAP, USP32, RGS6, TPCN1, SLC60A1, NMU, NIPSNAP3B, EREG, SDK1, CCDC150, ANO7, COXFA4L3, CC2D1B, ISOC1, SACK1F, CFAP54, APRT, TRNP1, TIMM50, SHKBP1, STXBP2, TGFBR1,
RPGRIP1L, THEMIS2, SLC30A1, KCNH2, THEM6, TXN2, C2, FLT3LG, WDR12, EXO5, B3GALT5, SLBP, ARF1, LMBRD2, GAS1, SPIB, SLC50A1, DAGLA, RABL2A, RPAP3, DNMT1, EPS15L1, LYRM2, ALDH1L2, SSBP1,
TFB2M, HAUS8, FBN1, CYP27C1, CFAP92, MET, SNRPB, SENP3-EIF4A1, MAPRE3, ELF4, PAG1, GLI4, VGLL3, PTGDS, TASOR, WFS1, SEPSECS, HR, DAPK1, MTMR3, PPP1R26, SLC2A11, SLC26A2, POLA1, PLRG1,
TMPRSS2, CLPTM1, FZR1, RBPJL, BRICD5, MARVELD3, PHAF1, MARK2, TMEM254, PHETA2, COG3, KAT8, NPRL3, BICDL1, NEUROG3, PLAC8, PCNP, IL6, CRABP2, STAT5B, PNMA3, LRRC8D, TMCO6, ENG, HOXA6,
PACSIN2, COQ2, TK2, ICAM5, ZPBP, SCAF1, TIPARP, NOPCHAP1, TYW5, SLC48A1, EDN1, NPR2, TPP1, MAPKAPK2, ECHDC1, RBM47, HAX1, TMEM268, UBAP1L, JRKL, CDK5RAP1, TTC34, C22orf46P, MATN3, SLC6A6,
C11orf68, GAB2, UROS, SNRK, METTL23, NDUFB6, ASPHD2, C9orf78, OSCAR, EIPR1, CRYBG1, CFAP53, RALA, TDRD12, GIPC3, SALL2, TOMM22, CCDC146, CLIP2, HNRNPF, SRRD, PIGH, TRAF6, KDELR2, ACSS1,
CUL5, CLGN, RIPK2, UBE3C, SNAP29, TMEM41B, TET1, PRELID2, RMP64, CHD5, CYBRD1, ATXN7L1, SCAF8, JPH3, GTF3C4, HIRA, CHRD, CHKA, GALR2, MTF1, POLR1A, STARD6, ACTR3C, CIB4, TRBV2,
FKBP1A, RMND5B, DRG2, MIOS, TRPC1, LRRC41, PTPRCAP, SEC24B, XPNPEP3, IFT38, HMGA1, PLIN4, G3BP2, WDR88, BNC1, LAMTOR5, POLK, GRWD1, GCSH, SLC68A1, KCNA2, IQCK, SMC5, MINPP1, VSTM4,
CDH26, KLRG2, MYO18A, SMPD3, PXDNL, POLD1, TRAV17, REPS1, MCF2L2, GOLPH3, THG1L, TMEM242, TRIM46, MRPS22, ZER1, NADK, COL4A1, MAP3K6, USH1C, MLH3, TDG, PHLDB3, KIAA2013, KANSL1L, PLEKHO2,
PNRC1, FBXL5, RAPGEF2, PAIP2, NSMAF, PRKAR2B, RBAK, THAP7, ZNF761, RANGRF, KMO, ZWILCH, ANTXR1, G6PC3, KCNE2, ABCA13, HRH2, MEIS1, BABAM2, GOLGA6A, TMEM219, ZNF185, CCDC13, LCN12, PCBP1,
FGF16, COA8, MOV10, FAM234A, ADRM1, HROB, ZFR, CCND3, KCNN2, CDK5, FSIP2, LSM10, ABCC10, PDLIM3, LRRC9, AP3M1, MDH2, DMAC2, BARX2, KLHL25, SPART, TNXB, TMEM70, NUDT11, ACBD4,
TRRAP, PTPRU, SLC9A8, PRSS36, FAR1, MAL, ERCC1, SRSF12, BICDL2, RPS6KB2, FAAP100, FOXRED1, RAPGEF4, BCLAF1, CLDN12, DCAF15, TJP2, PLEKHH2, ATG101, WWP1, ACBD3, BKGD, MTUS2, H2BC13, NDRG4,
DDX39A, SLC25A44, ADD3, CCDC183, TAP1, GXYLT2, PIAS3, CFAP65, MBLAC2, ZNF141, ZNF462, PSKH1, NUFIP2, GJA3, ZC2HC1C, SFTPA2, DYNLRB2, BCAS3, BICD1, SQOR, RIN3, NXPH4, GALNT6, SLC25A40, COQ9,
PELI1, ZCCHC2, SH3BGR, IRAK4, SCGB1C1, MAP4K4, RAB3IL1, EPCAM, SCAI, MYH9, KRT10-AS1, MRPL54, SLC25A16, DDIT3, RHOV, TIMM8B, CIMIP2C, KBTBD11, IRF4, H1-0, RASGRF1, PGM2L1, LRRTM3, PRKAR1B, TMEM272,
SOX30, RAI2, SLFN5, FBXL8, BBLN, NAB2, CAMK2N1, TAS2R14, MYC, ZNF268, HSD17B4, CCT2, RNF7, SORD, INAFM1, NUDT1, INKA2, ACAA1, XPO1, ART5, NPTN, SLC35B1, CACNA1D, TM9SF4, ZNF333,
STX1A, AXIN1, ABCC5, ZNF552, HYAL3, AKIRIN2, COL11A2, ECRG4, TMEM168, NKD2, PPP1R37, ZNF300, FBXW5, FDPS, B3GALNT1, RTCA, NT5M, FARP2, SIRT3, TMTC2, COMMD6, LRPAP1, EDIL3, HOXB6, EDEM1,
EEPD1, LMNTD2, AUTS2, RTN3, IQCB1, NAA16, SELENOS, DNAI7, PLCG1, CORO2A, P4HA2, PA2G4, GTPBP10, PTP4A3, KIF26A, STT3B, HES3, UBE2E3, HOXA1, ANKRD52, PRRG4, RNF130, GNAT1, DMRTB1, DCAKD,
SLCO3A1, CYFIP1, GBGT1, NKAP, MPST, OAS2, ANAPC10, CYRIB, TTLL12, STIL, BCAP29, HSD17B7, TRA2A, ACSM1, BROX, AK3, CES3, PPP2R5D, FOXD1, MRPL28, TMEM200C, DPYSL4, SLC22A23, NREP, SPRY4,
S100A11, KIF17, NUB1, NRXN2, USO1, PEX12, PLA2R1, UBE2I, ARRB1, FBXO24, WDR45, LGALS8, DYNLT2, ITGB8, HNRNPUL1, FBXL17, HAUS2, GCDH, RSPH6A, CHTF8, ARID5A, UPB1, DDX6, ENY2, PTP4A2,
DESI1, ZNF836, FANK1, GRIN2A, FUOM, PPP2R2C, VPS35L, BATF2, RP2, RBFA, KIF20B, TMEM258, ACADS, PPP3R1, ZNF483, DDX3X, KATNIP, ACYP1, RPUSD2, ZBTB45, SKP2, HIPK2, GPR6, PNMT, GJA4,
GOLGA3, CPSF4, DPCD, RASSF4, TEX48, TMEM187, CCNDBP1, HMCES, ELAC1, CLDN11, SNED1, RHOT1, CTNNAL1, FRYL, ITGA10, SYNE1, TMTC4, PCDHB5, MC3R, FBXL9P, NOL9, ABCB4, ARHGAP8, SNAPC3, CBX3,
NRCAM, ERVK3-1, GJC2, SLC12A7, HSPB2-C11orf52, ABI3, FMO4, NTSR2, NCLN, ZDHHC18, CXCL2, LGALS1, CYSRT1, EVL, PITRM1, ATAD3A, GARS1, EAPP, TENT4B, LDLRAD3, ZNF280B, NCBP2L, THNSL2, HYCC1, GNG4,
VSIG10, FLI1, FAM222B, CKS2, TXNDC12, SMG7, SLCO5A1, C8orf58, PTGER2, LRFN5, RAD23B, PCDH9, P3H3, FOXJ2, EIF4G2, NR4A3, GORASP2, IFT46, SLC25A11, ENPP4, DLK1, THOC2, CTR9, FBXO17, APP,
SLC25A43, ZBTB20, RASGEF1B, SETD7, CDKN1C, RAD51C, CLK2, DPH2, SPINT1, MALSU1, SHOC2, ZNF853, LRATD2, PRSS48, ZNF334, MARK3, PLXNA3, HERC5, PRDX3, MYL3, USP15, DOCK2, TRMT9B, ATF4, SNX13,
DNMT3B, TTI2, NT5DC3, HAND2, ALDH4A1, APLN, EIF4EBP3, ATF7, DORIP1, TIMP3, RUFY4, BRPF1, RNF32, FUNDC2, EGR2, MSC, SDHAF2, DRC4, EOGT, ROR1, LYRM9, NDUFV3, STIM1, DPP9, HSD3B7,
LRSAM1, TTC32, ZNF677, PON3, SNX24, LTA4H, TMEM39B, TMEM63B, MRPL3, SSR1, MGMT, SSNA1, SETD9, DYNC1I1, TDRD5, KBTBD12, VPS8, TMEM247, WDR1, ANKS1B, YKT6, SSH3, HPS6, NUP43, RPL41,
PCDH17, AQP6, MARF1, PTCD1, MAN1A2, ZNF354C, KMT5C, SLC16A7, SYT17, SPATA33, CCNK, TINAGL1, KBTBD7, TBCB, PSD, MTFR1, NR4A2, CLSTN3, RABGAP1, DYM, OTOA, ELMO1, GPN2, EIF3M, DRD2,
DNAH7, RPLP0, TCTN2, ANKRD34B, ATP6AP2, RTF1, PRKCQ, RAB32, SLC24A4, FBXW11, NEGR1, KCNK4, SMAP2, DUSP2, RGL1, XPO6, LGR5, ATXN1L, ESYT1, GABRA1, GSX2, COL4A3, GPR137, KRT10, ZFAND3,
ROPN1, BMPR1A, TANGO6, CRHR1, CSNK2A1, PNMA8A, B4GALT1, CIB1, DDX17, TADA1, TMEM88, SERPINC1, ZNF385A, CYB5B, GART, STAMBPL1, PPP1R3D, HPSE, TMEM259, TUBA8, MTMR4, LDHB, UPF2, EPC2, SPATC1L,
APIP, TP53BP2, HMG20B, SERPINB6, BCAR1, MRPS18C, INPP4B, VPS26B, HGH1, ACACA, H2BC4, EIF4EBP2, GLRX2, HEATR6, GPR4, UBQLN2, SMARCB1, TMEM178B, MYO3A, PRRT3, AGMAT, DDX46, SMIM10L2A, CMTM7, UBE3A,
BLOC1S3, FDX1, PAPSS1, CUL4B, KCNH5, ZC4H2, C18orf54, DNAJA1, SLC13A5, SPRED2, ZFR2, SRSF5, LANCL2, B4GALNT1, ASPNAT, SPPL3, MCM7, CCNE1, EXOC3L4, DLG5, LARP6, FBXO38, SRSF2, SHC4, NOP56,
ELK4, ZNF672, SAMD10, ATG9A, EGFL6, PGS1, CENPI, HDAC1, CADPS, MICU1, CDCA7L, MTHFR, CCNG1, KCNAB2, RIMS3, GRK5, SLC39A6, CGB7, ATRIP, RPS24, HSBP1, NDUFA7, THSD4, CLDND1, ENO4,
TBX4, MAPRE2, IQGAP2, GABPB1, ST14, CCDC92, TTLL10, CABLES1, GPRC5C, SLC20A1, UCKL1, HSF2, MCM9, TPX2, HMGN2, CAMK2N2, CCNB1, HOXC4, WAPL, LSM7, HEY1, DDOST, GATM, CCT6A, SNW1,
PDRG1, C5orf24, ZNF205, SANBR, STX10, THUMPD1, SLC9D1, DTNBP1, SUB1, ZFC3H1, PXT1, PNMA1, SENP2, CST9, COL12A1, EXTL3, TWIST1, PELI2, PHB2, FUT9, PRMT2IP, PEDS1, CCDC74B, BRD10, DRAXIN,
RHOT2, TNFAIP3, PRRG3, RFX7, TMEM131, MTBP, CDK3, PRDX4, RUNX3, RCOR1, CLCN3, ERBIN, FBRSL1, SLC41A2, LRIG2, RRN3, TEX38, ZFP90, BASP1, NPIPB6, GPR139, CDCA4, CACNB1, KXD1, ST13,
CCND2, SRP9, FGD6, KDM5A, EPO, RBPJ, NUMA1, ITGA11, FUT4, KIF3A, TMEM128, LONRF1, SLC9A6, FIS1, FOXP2, PRELID1, RPUSD4, ORC1, FNDC8, IQUB, PRDM15, C8G, HS6ST1, ZNF540, HDGFL2,
BLVRA, L2HGDH, MGAT4B, ZDHHC16, PPP1R21, TMEM79, STOX1, NDUFS1, CACFD1, TOR1AIP2, SUMO3, CMIP, GPC4, PITX1, PAX9, TMEM231, PNCK, NRP2, ADIRF, SRF, MKLN1, KCNQ5, FZD5, QRFP, ANKRD36,
SPOCD1, ERCC4, VIPR2, SEC24A, AKT3, WDR76, DRG1, ANKRD24, LRR1, CMC4, C19orf25, UQCC6, NUDT18, CFAP68, SHANK2, TXLNG, DENND11, ZNF3, TSPAN14, PTPN9, HUS1, TLCD5, COA4, GDF10, HAUS3,
RNF122, GNG10, FEZ2, CABLES2, PTCH1, ACVR2A, CLMB, VDR, RAB3IP, TGFA, ZNF525, SND1, HSPA12B, KRT18, PRKCG, IGLV3-32, DYNLL1, PKDCC, ST8SIA6, KDM4C, C11orf71, IMPDH2, PPP1R18, EVC2, KLHL24,
KCTD17, SPG7, PGM1, ZNF541, SEMA4G, TMEM176A, FNDC3B, TCERG1L, EMP3, ARL6IP6, DCHS2, RHCG, GIT1, TAF5, ZNF684, ZC3H7A, KIAA0232, LUC7L, STK17A, LIX1, ADAMTS7, AP3S2, CALY, COMP, PPFIA4,
MAPK7, SYNGR2, MRPL34, ZNF880, P2RY2, FCRL6, NCEH1, IARS2, ARRDC2, EMC8, NDUFS4, CAMK1, IRF2BPL, CCNT2, MAP3K2, GDPD1, SYT14, GNB5, FOSL2, BAHCC1, RAB11FIP3, TIMM10, TBP, DVL1, F12,
PSMD12, RPS21, NIPA1, RUFY3, PDGFC, ZNF771, SYNM, FTCDNL1, ETNPPL, SALL4, COPS7A, ZNF202, SELENOV, PRSS50, NCDN, EBI3, NR1D2, CEP57L1, CRTC3, MRPL12, EDC3, TAFA5, AMPD2, FANCE, FAM151B,
MAP2K7, TTC14, DCUN1D2, RASSF3, C11orf52, PDE1C, GPR157, MARCHF4, FBXW8, AUH, ATP8B3, RBMX2, WSCD1, ZIC1, MAP1LC3B, IFT140, GLIPR2, SLC25A39, HLA-DPB1, SPHK2, ZIC2, RYR3, C1QTNF6, UGCG, EXOSC4,
ZFPM2, B4GALT2, GPR158, PIK3CD, ZNF799, FHL1, GNPTG, PEBP4, C1orf94, HYPK, BDNF, SEMA6B, SPHK1, TAFAZZIN, FAN1, NAGK, AASDHPPT, SLX4, DOCK1, CUTC, CHD6, RABAC1, MRPS5, ZFHX4, FAM169A,
NR2F6, PTPDC1, GLS, C1orf174, ATP5PB, UPF3A, ZNF749, PREB, ALKBH1, LSM14A, SF3B2, GSTM3, SNAP47, TBCE, MYADM, TRIM16L, ADAMTS10, VRK2, MACROD2, CLDN6, PTMS, CORO1A, ZNF778, NIPAL4, RPS6KL1,
CCDC28B, SPMAP2, REEP3, PARD3, GMCL1, VAV3, DENND2B, ADRB3, LRRC4, TRPA1, KPNA4, PRTFDC1, ACTB, GJB6, MAP3K7, GSDMD, GANAB, PHOSPHO1, TSLIG3C, PPA1, PPTC7, ANKZF1, SLC35G6, SFT2D3, KCNA6,
TBX6, CCDC59, TRIM36, AIRE, TTK, SLC35G1, MRPS11, CEP170B, ZBTB10, ZBTB33, TACR1, INPPL1, COL19A1, KCND1, PTPN5, NOL7, EVI5L, RPP14, TK1, RABIF, ZNF407, DOC2A, SMPD4, ARV1, CSHL1,
CST3, MNAT1, METRN, COPZ1, DNAJC10, OSBPL8, IRX2-DT, NSA2, PGBD1, FGD4, ACP5, CLOCK, NFIA, MAF, REEP6, RPL37A, EIF2AK3, SLC4A1AP, SIRAL2, COMT, ATXN1, AGFG1, TSNAXIP1, ANKK1, RILPL1,
BBS9, SDCBP, ZNF165, CAVIN3, TYW2, BORCS7, GRIA4, MSTO1, AGO1, SLC61A1, ASF1B, MYT1L, TMEM200B, TMEM253, GAPDH, INSL6, GRHL1, AQR, WDSUB1, CNTNAP2, HS2ST1, DHX30, EGFL7, TASP1, SCO1,
AFTPH, PLB1, ARRDC1, RPL31, COL18A1, BLOC1S5-TXNDC5, LATS2, SYPL1, ZNF274, CHKB-CPT1B, NXPE3, KHDC4, TLR9, ZCWPW2, TPM1, ARPC2, HDGFL1, SP3, HPDL, APPL2, SLC8A1, ZBTB4, MYLK, ALG1, SIK2,
ZNF2, NOC3L, QPCT, SLC26A9, TMEM68, SPACDR, SERPIND1, MTA1, TRAF3IP2, TLK2, PNPLA2, HSPB6, SNRPD3, OPCML, SLC4A9, IKBIP, GGPS1, NIT1, PIGL, DOCK3, TMEM235, PRPF6, HINT2, METTL9, CPD,
ATAD1, ETF1, ZNF829, ANTKMT, MORF4L2, ZC3H4, KAT7, SAMHD1, ELOVL5, NUAK2, SLC7A10, SREK1IP1, PNN, GMPPA, RPL11, OTUD1, MKRN2, PPP1R36, LHFPL6, MLC1, KCNQ1, TEX2, STRBP, ADAT3, CCDC138,
PEX19, CHST2, ZNF493, AVPR1A, PHLDB2, KARS1, QRFPR, TRIM67, CMC2, GRIN2D, OTX2, COMMD5, TANK, C2orf92, AREG, MRPL46, EFS, DCP1B, TP53INP2, ASL, ARHGAP29, NUDT3, CAMK2G, KIAA0319L, PSMB1,
CAPG, TTC39A, ARVCF, RBL2, HAUS4, UGGT1, THOC3, PSENEN, LEO1, HLA-F, RAB20, CPSF1, MSL1, TP53INP1, VPS11, ZNF432, FRMD4B, CKAP5, PLCL1, TLE6, IFT25, NMT1, APBA2, LDHAL6A, SDF2,
PRRC2B, ATP6V1F, RIBC2, SDHD, GINS1, STRA8, MRFAP1L1, SLC26A11, DLGAP3, COL5A3, PDIA4, ZNF667, C17orf58, SF3A1, GPR37, NADK2, SCYL1, SNX18, ITGA2, RCSD1, ZNHIT3, RNASE4, FANCD2OS, NRBP1, ERN2,
THSD8, SEC22C, C1orf232, JPT2, DXO, NCOR2, SEMA3E, PRKCD, MMS22L, SLC25A52, SMG6, MAT2A, DCUN1D3, BRD7, MMP28, CDK14, LSP1, CPED1, EPHB2, VDAC2, TCF7L2, KIF2A, EZR, MAPK3, KCNMB4,
MCC, KLK8, FGF11, IGFLR1, LTF, SYAP1, ZNF557, NELFA, CCDC122, CDKN1A, ATP8B2, RASA1, ZNF837, FRAT2, ADAMTS2, UBE2R2, USP31, ARID3B, LRRC28, MRGBP, PARK7, CAPN7, PIAS1, AHNAK, TCEA2,
CDKL4, CAMK1D, C2orf69, TANGO2, TRMT11, GSK3B, NCOA6, GPR176, NINL, MORC3, GAS2L1, PKHD1L1, RTL9, TICAM1, WDR27, METTL22, C9orf72, WASF3, DCPH1, NINJ2, SAMD14, NFAT5, KYAT1, RNF146, POLR3K,
BUB1, MEX3D, SAP130, SRD5A3, NCOA2, ACAD8, UBXN4, SNRPE, SLC2A4, PGPEP1, SEPTIN3, EXTL2, ARHGEF4, PRELID3A, MGST1, PCBP2, ARSB, LRIG3, ZBED8L, HERPUD1, HMGCR, ATP5MJ, LARGE2, TUBB, DENND1C,
OST4, MAP3K13, NOP14, COL8A2, PRR18, FUT8, TM4SF1, DPM1, ME1, COL4A4, CCDC125, SEC22A, CD70, NLRP8, CETN2, HEXB, TMEM129, SPON1, STARD4, WASHC2C, HNRNPUL2-BSCL2, NXN, ITGA6, EIF2D, PILRA,
CCNJL, ITGA3, SH3BP5L, MBLAC1, PSCA, MFSD11, NFATC4, ABCC12, RASGRF2, ZDHHC13, CSTB, ARFIP2, NUDT15, TEX55, ERMP1, SMARCC1, BMP1, POLR2A, PCED1A, TLCD1, ITPRIP, IMMP2L, MOB4, KLHL12, FBXO21,
DTNB, COX5B, CEP162, SLC35A5, ZBTB2, WRNIP1, SLC35B4, TXNL4A, DARS2, MICOS13, C5orf22, TBC1D10B, COLGALT1, ZIC4, MAST2, PDCL3, CCM2, MAN2C1, CHAMP1, TARDBP, GPRC5B, GIT2, DNAJC2, PSMC3IP, NXPH3,
BMAL1, SV2B, MYO7A, MAPKAPK5, SETX, KLHL17, CENPF, OGDHL, CRISPLD2, RNF135, RASD2, NOTUM, RRM2B, ACKR3, STRN4, EMD, SLC71A1, MROH6, METTL6, ANKRD42, TMEM208, RBBP7, NDUFB11, CCDC124, SGSH,
CNIH3, UTRN, CTBP1, PDPK1, TEKT4, APTX, PGM2, SKAP1, MED12L, LYL1, NXT1, RAB2B, PAWR, NRROS, ARMC12, IL7, FBXO15, ZNF551, RBP1, SLC22A8, CEBPD, H6PD, PEX5, RNF139, KLF4,
ACTR2, CDC73, SERPINH1, SOX12, C19orf67, LYSMD1, CAMKK2, ZNF670-ZNF695, HMGB1, ZC3H8, MARK1, S1PR3, BNIP3, ATP6V0E2, FAM110C, ARHGAP21, GLTP, ZNF282, P2RX2, GLDN, CRTAM, TTC21B, PLA2G4D, AVPR1B, SLC1A2,
IL15RA, GLI2, RHOC, TNFRSF8, MTERF3, COQ10B, ADGRA3, FBXO48, RYBP, ZNRF1, NEDD4, COPS2, CXorf38, AHSA2P, PEA15, GABARAP, CCDC166, PSD4, IL5RA, DCBLD2, GOSR1, NHSL3, FBN3, PKN2, CLN8,
KLHDC2, PAOX, NMT2, MYRF, AATF, TERF2IP, FAM156A, XYLT1, THOC1, TAF10, TWF2, SEMA3C, DNAJB1, ZNF565, ZNF511, PKNOX2, PPIL6, EIF2AK1, SNRNP40, TENM4, RBM45, LSG1, WDR20, DLGAP4, NUBPL,
IFI16, RDH10, NKAIN4, DUSP5, FZD1, NOTCH2NLA, TRAPPC10, TOX4, LIN54, GNG5, NDUFB1, GAREM2, STAB1, HEBP2, OTUD4, PGP, RPTOR, SLC35D1, FAM8A1, MTHFD1L, BTC, SLC25A36, PYM1, ACBD5, CENPS,
ZNF585B, FGF18, UPK3BL1, FEM1B, SYT6, RUSF1, SLC30A7, GPC1, TRIB2, PMS1, NTS, KLHDC8B, ZNF621, ANKRD18B, AZI2, ZNF644, PTCD3, GTPBP4, KLHDC8A, ZNF784, KIF11, SNTB1, CRK, TRIM25, SIM1,
TMC6, CD80, GRINA, C6orf89, RNASEH2B, ACTN2, UBE2D2, ZFP3, SLC25A32, HSPE1, UBAP1, LST1, PLA2G12A, RUBCN, ABHD8, PKP4, C1orf35, CCDC154, AFF1, CFAP99, FOXA2, TMEM50A, N4BP2, DERPC, ATP6V1C2,
SLC41A3, CDH2, ARSK, HDAC3, KATNA1, BAIAP2L2, LYPD1, UBE2G2, THAP11, GAR1, C18orf32, KLHL35, SATB2, ULBP2, URM1, MRTFA, ARID2, USP30, DNMBP, LCLAT1, COX4I1, DCDC2, CKLF, ICE2, ARFGAP2,
ESPL1, CLIP1, GALNT14, PTPN3, SIRT5, BRD1, KPTN, RCN1, GHR, ZDHHC22, CHKB, ANKMY2, PCIF1, STARD7, PHB1, PRDM2, TPK1, YBX2, IGKV6D-21, FBXL16, EHHADH, PACC1, NKTR, SEMA4D, RIPK1,
SLC9A1, RBM18, SMTN, FEN1, ZNF84, ALDH1A3, MED16, TJP3, DSE, H1-4, ZNF879, LY6D, ANXA3, CCDC186, HBE1, ELAPOR2, ALOX15, PIH1D1, RTL5, BRMS1, SNX11, RANBP2, RIPOR1, UQCRH, UPK3A,
PIP5K1C, KMT5B, BAG3, TRIM68, TUT1, PCGF1, TSPEAR, SMAD2, NEK1, GDF5-AS1, NFKB2, MGAT5, PHPT1, SIVA1, KEAP1, FGF5, AEN, POU2AF3, PPT1, MKX, PDCD11, GPT, TBX18, ALG11, FBF1,
TMEM18, ZNF852, SGK1, FAM174C, TUBA4B, SNRPD1, RABEP2, SLC25A33, IQCH, WIZ, DSP, ABTB3, GPR160, RMC1, SOBP, MTFR1L, PTEN, RCL1, CRIPAK, CD274, RNFT2, PALM, TACC1, ZFP64, TCN2,
PDXK, DLX3, CSNK1G1, KRTCAP3, PPIE, ARL2-SNX15, SYNPO, RASSF7, PRMT6, ERCC5, RRAGD, MAGED2, PACS1, GATAD2B, MTM1, ZNF267, GMPS, WNT6, VPS33B, RETREG3, HSF5, TRIAP1, RPS10-NUDT3, MBNL1, DRC8,
DHX37, SHCBP1L, SLC36A4, HECA, BAD, RAB3A, ETV1, NUP153, AK6, TFAP2A, SELENBP1, DIAPH3, URB2, TULP2, TNFRSF18, CRNKL1, CCDC107, ZNF354B, TIPRL, AP5Z1, ACTN1, RASSF1, PRSS38, TSC22D1, STAP2,
SLC6A4, DNAH9, BRWD3, POLR2H, SUMF1, BRIX1, SPATA1, TIMM9, KRABD5, RNF113A, PBDC1, HADH, CWF19L2, BFAR, FOXP1, UCK1, CYP1B1, SC5D, TSPAN16, OTULINL, MFAP3L, OLFML2A, TRAF1, C1GALT1C1L, NAT14,
PLXNB1, CLDN23, GSDME, DYSF, RALY, SLC24A1, DPH1, REEP2, EIF4E, MTHFS, PLD1, DEFB121, ZNF319, DAXX, PLEKHG2, STARD3, ENGASE, SLC35D3, C1QTNF5, CREBRF, SLFN12L, LYAR, SPRING, TRIM44, EFNB1,
USP43, AUNIP, ZXDC, GABRB1, GNA15, TAF4B, DMXL1, SLC27A6, GET1, APBA3, TRAPPC2, ARHGEF2, HSPB9, SARS1, HAPSTR1, TIRAP, TRAF3, INTS11, PSD3, DDX19A, P3H1, VPS13C, TRIP11, EEIG2, PPP4R2,
OAT, TXNRD1, DHODH, PEMT, LNP1, MRPS2, CEP135, CROT, KMT2C, ARHGAP33, TAX1BP1, TMCC2, PEX39, WDR31, ASB16, HCFC1, TMEM59, PRDM6, LRP3, WNT3A, ADAM17, TTC21A, AKAP8, PATL1, BRF2,
TSC22D3, DEMA1, MAGEF1, PIGBOS1, DDB1, ALDH2, SRGAP1, MTCL3, ALG10, WDR47, PRR11, POGLUT1, JADE2, NNT, ORAI2, FAM124A, CLEC16A, UBQLN4, ABRAXAS2, ATOX1, RCOR2, MACROD1, NEMP2, H3-3A, SLC4A10,
TMEM98, KIFC2, LRRC8E, SLC25A42, RNF166, UROD, RPS10, ZNF200, APCDD1, ZCCHC12, PRRG2, ATP5MC3, FAM114A2, ZNF770, BTRC, CDKL3, EPB41, LIX1L, ZCWPW1, ALKBH7, SPAG17, ANK2, MACO1, JMJD6, SGCZ,
ATG9B, GLRA2, ITGA2B, TRBV20OR9-2, POU4F1, STK38L, NKX1-1, FLRT2, EHMT1, TCOF1, ARMC8, PLPP4, TMEM170B, TERF2, PPP1R13L, PPP6R3, GOLGA4, REX1BD, PALLD, FKTN, TMEM17, DNAH11, RPS23, PRR14, BLOC1S2,
MFRP, CLXN, VEGFC, OMA1, LGI4, PSMG2, RIMOC1, TNFAIP2, MTFMT, PTPRS, RCAN2, ASTN2, NCOA3, E2F4, ERLN, HSCB, ZBTB7B, SCT, IGSF8, SGCB, CELA3B, CRYM, ACADVL, AURKA, BMP2K,
TFDP2, UBA1, SRRM2, WRN, JMJD7, TIMM10B, CT45A10, LETM2, EBF1, EFHD1, KCNJ11, C9orf50, TBC1D20, ZNF747, ATXN3, NAPEPLD, LONP2, BOC, ZFP42, FGF8, ZDHHC24, RTRAF, HK1, OSBPL2, RDX,
SLC39A11, GYS1, PDXP, CABP2, P2RY6, NME3, TRIM8, DUSP23, DERL2, OGFOD1, MAGEB6, MRPS18A, ANGPTL6, JOSD1, SLC35A4, CXCL12, IDS, CLEC12B, PSMF1, MED28, YIPF3, FECH, RCAN3, ANKRD20A2P, MYT1,
LIPT2, RECQL5, RFX3, UIMC1, PI4K2A, NRGN, TKFC, GSTM4, NPHP1, OTUD7B, RUSC1, NLRC5, PORCN, P3H4, PRKN, LAYN, KIF1C, GTF3C3, CYBC1, ADIPOR1, TLR3, SEPTIN7, GADD45GIP1, C3orf80, IL10RA
